Gene set: PMC8117561-12967 2021 2858 MOESM2 ESM.xlsx-1 ELK3 LTA4H LGR5 Fusions-Gene1 ELK3
Species: Homo sapiens
Database: Enrichr library Rummagene transcription factors
Study: PMC8117561
Set type: gene sets mined from supplementary tables of open-access papers
Resource: https://rummagene.com/

Genes (18):
ARFGEF1 CBX5 CEP290 CNOT2 CTDSP2 ELK3 EXOC4 HECTD4 LAMP2 LGR5 LRRC4 LTA4H MLXIP MPHOSPH9 NAP1L1 PTPN11 SMUG1 WBP11
